Organism: Rattus norvegicus
Source: Rat Genome Database disease ontology annotations
Evidence codes: ISO sequence orthology

Genes annotated directly (29):
- Als2 (alsin Rho guanine nucleotide exchange factor ALS2): ISO from ClinVar PMID:37091313
- Ankh (ANKH inorganic pyrophosphate transport regulator): ISO from ClinVar PMID:25741868
- Cacna1a (calcium voltage-gated channel subunit alpha1 A): ISO from ClinVar PMID:15173248
- Cdk13 (cyclin-dependent kinase 13): ISO from ClinVar PMID:25741868
- Chrnb2 (cholinergic receptor nicotinic beta 2 subunit): ISO from ClinVar PMID:28492532
- Cpt2 (carnitine palmitoyltransferase 2): ISO from ClinVar PMID:10090476
- Csf1r (colony stimulating factor 1 receptor): ISO from ClinVar PMID:24120500
- Cyp27b1 (cytochrome P450, family 27, subfamily b, polypeptide 1): ISO from ClinVar PMID:25741868
- Ddx3x (DEAD-box helicase 3, X-linked): ISO from ClinVar PMID:25741868
- Ext1 (exostosin glycosyltransferase 1): ISO from ClinVar PMID:25741868
- Galns (galactosamine (N-acetyl)-6-sulfatase): ISO from ClinVar PMID:10814710
- Ghrhr (growth hormone releasing hormone receptor): ISO PMID:24057284
- Hace1 (HECT domain and ankyrin repeat containing, E3 ubiquitin protein ligase 1): ISO from ClinVar PMID:26424145
- Kmt2a (lysine methyltransferase 2A): ISO from ClinVar PMID:25741868
- Kmt2d (lysine methyltransferase 2D): ISO from ClinVar PMID:18414213
- Mthfr (methylenetetrahydrofolate reductase): ISO from ClinVar PMID:25741868
- Neu1 (neuraminidase 1): ISO from ClinVar PMID:10767332
- Polg (DNA polymerase gamma, catalytic subunit): ISO from ClinVar PMID:26467025
- Ptch1 (patched 1): ISO from ClinVar PMID:25637381
- Pus7 (pseudouridine synthase 7): ISO from ClinVar PMID:25741868
- Rpl13 (ribosomal protein L13): ISO from ClinVar PMID:23956136
- Sfrp4 (secreted frizzled-related protein 4): ISO from ClinVar PMID:25741868
- Slc26a2 (solute carrier family 26 member 2): ISO from ClinVar PMID:25741868
- Snapc4 (small nuclear RNA activating complex, polypeptide 4): ISO from ClinVar PMID:36965478
- Sptan1 (spectrin, alpha, non-erythrocytic 1): ISO from ClinVar PMID:25741868
- Syn1 (synapsin I): ISO from ClinVar PMID:15071120
- Tgfbr2 (transforming growth factor, beta receptor 2): ISO from ClinVar PMID:25741868
- Trpv4 (transient receptor potential cation channel, subfamily V, member 4): ISO from ClinVar PMID:19232556
- Zfhx3 (zinc finger homeobox 3): ISO from ClinVar PMID:25741868

Genes annotated directly: ISO from ClinVar (9):
- Dvl3 (dishevelled segment polarity protein 3)
- Chd4 (chromodomain helicase DNA binding protein 4)
- Zdhhc9 (zDHHC palmitoyltransferase 9)
- Stag2 (STAG2 cohesin complex component)
- Puf60 (poly-U binding splicing factor 60)
- Cltc (clathrin heavy chain)
- Ccn6 (cellular communication network factor 6)
- Gdi1 (GDP dissociation inhibitor 1)
- Kif21a (kinesin family member 21A)

Disease: Genu Valgum
An inward slant of the thigh in which the knees are close together and the ankles far apart. Genu valgum can develop due to skeletal and joint dysplasias (e.g., OSTEOARTHRITIS; HURLER SYNDROME); and malnutrition (e.g., RICKETS; FLUORIDE POISONING).
Identifier: DOID:9008214
Synonyms: Genu Valga; Knock Knee; Knock Knees
Parent terms: is a bone disease
